Lethal neonatal spasticity-epileptic encephalopathy syndrome ORPHA:435845
Homo sapiens, Enrichr library Orphanet Augmented 2021

Set type: genes associated with a disease
Resource: http://www.orphadata.org/

Genes (101):
- ABHD16B (abhydrolase domain containing 16B)
- ADAT3 (adenosine deaminase tRNA specific 3)
- ADCK5 (aarF domain containing kinase 5)
- AMDHD2 (amidohydrolase domain containing 2)
- ANTKMT (adenine nucleotide translocase lysine methyltransferase)
- AP5Z1 (adaptor related protein complex 5 subunit zeta 1)
- ARFGAP1 (ARF GTPase activating protein 1)
- ARRDC1 (arrestin domain containing 1)
- ASPSCR1 (ASPSCR1 tether for SLC2A4, UBX domain containing)
- ATP13A1 (ATPase 13A1)
- B3GAT3 (beta-1,3-glucuronyltransferase 3)
- BRAT1 (BRCA1 associated ATM activator 1)
- C1orf159 (chromosome 1 open reading frame 159)
- CAPN10 (calpain 10)
- CAPN15 (calpain 15)
- CEP131 (centrosomal protein 131)
- CHTF18 (chromosome transmission fidelity factor 18)
- CIAO3 (cytosolic iron-sulfur assembly component 3)
- CLCN7 (Cl-/H+ antiporter 7)
- CPSF1 (cleavage and polyadenylation specific factor 1)
- CSNK1G2 (casein kinase 1 gamma 2)
- CTU2 (cytosolic thiouridylase subunit 2)
- DCAF15 (DDB1 and CUL4 associated factor 15)
- DUS1L (dihydrouridine synthase 1 like)
- DUS3L (dihydrouridine synthase 3 like)
- E4F1 (E4F transcription factor 1)
- EDC4 (enhancer of mRNA decapping 4)
- FAAP100 (FA core complex associated protein 100)
- FASTK (Fas activated serine/threonine kinase)
- FBXL6 (F-box and leucine rich repeat protein 6)
- FBXW5 (F-box and WD repeat domain containing 5)
- FZR1 (fizzy and cell division cycle 20 related 1)
- GET4 (guided entry of tail-anchored proteins factor 4)
- GLI4 (GLI family zinc finger 4)
- GMEB2 (glucocorticoid modulatory element binding protein 2)
- GNB2 (G protein subunit beta 2)
- GPAA1 (glycosylphosphatidylinositol anchor attachment 1)
- GPS1 (G protein pathway suppressor 1)
- HDAC10 (histone deacetylase 10)
- HGS (hepatocyte growth factor-regulated tyrosine kinase substrate)
- HSF1 (heat shock transcription factor 1)
- INTS1 (integrator complex subunit 1)
- INTS11 (integrator complex subunit 11)
- KLHL17 (kelch like family member 17)
- LMF2 (lipase maturation factor 2)
- LRRC14 (leucine rich repeat containing 14)
- LRRC45 (leucine rich repeat containing 45)
- LRWD1 (leucine rich repeats and WD repeat domain containing 1)
- MBD3 (methyl-CpG binding domain protein 3)
- MED22 (mediator complex subunit 22)
- MIIP (migration and invasion inhibitory protein)
- NCAPH2 (non-SMC condensin II complex subunit H2)
- NCLN (nicalin)
- NDOR1 (NADPH dependent diflavin oxidoreductase 1)
- NELFA (negative elongation factor complex member A)
- NELFB (negative elongation factor complex member B)
- NOC4L (nucleolar complex associated 4 homolog)
- NUBP2 (NUBP iron-sulfur cluster assembly factor 2, cytosolic)
- OGFOD2 (2-oxoglutarate and iron dependent oxygenase domain containing 2)
- OGFR (opioid growth factor receptor)
- PAXX (PAXX non-homologous end joining factor)
- PIDD1 (p53-induced death domain protein 1)
- PIGQ (phosphatidylinositol glycan anchor biosynthesis class Q)
- POLD1 (DNA polymerase delta 1, catalytic subunit)
- POLRMT (RNA polymerase mitochondrial)
- RAVER1 (ribonucleoprotein, PTB binding 1)
- RHOT2 (ras homolog family member T2)
- RNF126 (ring finger protein 126)
- RPUSD1 (RNA pseudouridine synthase domain containing 1)
- SCAND1 (SCAN domain containing 1)
- SELENOO (selenoprotein O)
- SIRT6 (sirtuin 6)
- SLC52A2 (solute carrier family 52 member 2)
- SLC75A1 (solute carrier family 75 member 1)
- SPATA2L (spermatogenesis associated 2 like)
- SPPL2B (signal peptide peptidase like 2B)
- SSBP4 (single stranded DNA binding protein 4)
- STK11IP (serine/threonine kinase 11 interacting protein)
- TAF1C (TATA-box binding protein associated factor, RNA polymerase I subunit C)
- TBL3 (transducin beta like 3)
- TEDC1 (tubulin epsilon and delta complex 1)
- TELO2 (telomere maintenance 2)
- TEPSIN (TEPSIN adaptor related protein complex 4 accessory protein)
- TMEM259 (transmembrane protein 259)
- TMUB1 (transmembrane and ubiquitin like domain containing 1)
- TP53I13 (tumor protein p53 inducible protein 13)
- TRABD (TraB domain containing)
- TRMT2A (tRNA methyltransferase 2A)
- TRMT61A (tRNA methyltransferase 61A)
- TSSC4 (tumor suppressing subtransferable candidate 4)
- VPS51 (VPS51 subunit of GARP complex)
- WDR18 (WD repeat domain 18)
- WDR24 (WD repeat domain 24)
- ZBTB17 (zinc finger and BTB domain containing 17)
- ZC3H3 (zinc finger CCCH-type containing 3)
- ZFTRAF1 (zinc finger TRAF-type and ring finger containing 1)
- ZGPAT (zinc finger CCCH-type and G-patch domain containing)
- ZNF316 (zinc finger protein 316)
- ZNF598 (zinc finger protein 598, E3 ubiquitin ligase)
- ZNF668 (zinc finger protein 668)
- ZNHIT2 (zinc finger HIT-type containing 2)
